TERTATOLOL
Homo sapiens, DSigDB

Evidence: ChEMBL activity

Targets (2):
- ADRB1 (adrenoceptor beta 1)
- ADRB2 (adrenoceptor beta 2)
